GO term: positive regulation of phosphorylation
Species: Aspergillus nidulans FGSC A4
Database: Gene Ontology annotations
Description: Any process that activates or increases the frequency, rate or extent of addition of phosphate groups to a molecule.
Identifier: GO:0042327
Synonyms: up regulation of phosphorylation; up-regulation of phosphorylation; upregulation of phosphorylation
Parent terms: is a regulation of phosphorylation; is a positive regulation of phosphate metabolic process
Regulates: positively regulates phosphorylation
Aspect: biological process
Evidence codes: IEA electronic annotation

Genes annotated directly (1):
- ANIA_04315 (putative AAA family ATPase GCN20): involved in, IEA
